Disease: Baller-Gerold syndrome
Species: Saccharomyces cerevisiae S288C
Database: Alliance of Genome Resources disease annotations
Description: A synostosis characterized by coronal craniosynostosis, short stature, and aplasia or hypoplasia of the radial bone.
Identifier: DOID:0050654
Synonyms: BGS; craniosynostosis-radial aplasia syndrome; craniosynostosis with radial defects
Parent terms: is a syndrome; is a craniosynostosis
Evidence codes: IMP mutant phenotype; ISS sequence or structural similarity

Associated genes (1):
- HRQ1 (ATP-dependent 3'-5' DNA helicase): implicated, IMP PMID:28334827; ISS based on RECQL4 (Hsa) PMID:28334827
